MYB63 (AT1G79180)
Arabidopsis thaliana, AGRIS AtRegNet

Confirmed direct targets, PMID 25533953 (5):
- C4H (cinnamate-4-hydroxylase)
- IRX1 (cellulose synthase family protein)
- CCoAOMT1 (S-adenosyl-L-methionine-dependent methyltransferases superfamily protein)
- 4CL1 (4-coumarate:CoA ligase 1)
- HCT (hydroxycinnamoyl-CoA shikimate/quinate hydroxycinnamoyl transferase)
